regulation of chromatin silencing (GO:0031935)
Drosophila melanogaster, FlyEnrichr library GO Biological Process GeneRIF Predicted zscore

Set type: genes predicted for the term from their co-expression with genes already linked to it

Genes (13):
ana2, Cul1, CycD, dup, elg1, Hpf1, Mcm10, Mps1, mu2, nopo, polo, Sas-6, SoYb
